Organism: Drosophila melanogaster
Source: FlyBase phenotype annotations (phenotypic class, or the anatomical structure affected)

Genes whose perturbation gives this phenotype (2):
- bam (bag of marbles): bam<Δ86> PMID:20362539; bam<tub3'.Tag:HA> PMID:23154414; bam<bam3'.Tag:HA> PMID:23154414
- how (held out wings): how<stru-3R-3> (germline clone) PMID:20362539

Further genes annotated to more specific terms (146):
AGO1, aly, ana2, ana3, Arf6, asl, asp, asun, ATPsynbetaL, aub, betaTub85D, boc, bol, bond, Bug22, can, Cap-D3, Cby, Cdk1, Cep135, Cep290, Cep97, CG1690, CG42699, Chc,
chic, cid, cmet, cnn, Cog7, Cp110, ctp, dbf, Dhc64C, dia, Dic61B, dila, dolly-1, dolly-2, dow, dud, DZIP1, EcR, eIF4G2, eya, f36, f4, f7, Fam92, fbl,
feo, Fmr1, fws, gammaTub23C, Grip91, His2Av, Hsp83, Hyls1, ifc, kl-2, Klp10A, Klp3A, Klp61F, l(1)10Bh, l(1)63, l(1)8, larp, Lis-1, lup-1, lup-2, lup-3, lup-4, mei-O81, mei-S8, Mer,
mia, Mks1, mlt, mmei-1, moz, ms(1)244, ms(1)401, ms(1)413, ms(1)RA20, ms(1)RD33, ms(2)05704, ms(2)3R, ms(2)Fra-1, ms(2)Fra-15, ms(2)Fra-38, ms(2)Fra-39, ms(2)Fra-4, ms(2)Z0738, ms(3)Z1190, ms(3)Z2203, ms(3)Z3-5231, ms(3)Z3741, ms(3)Z5802, mtsh, Myt1,
nesd, nkg, Nop60B, Nup154, ord, pelo, Phf7, Plp, Poc1, poe, polo, Rae1, Raf, Rbp4, Rcd4, rod, RpS3, sa, SAK, Sas-6, sbr, scat, scu, sirio, Spc25,
spd-2, spn-E, spno, ssep, Ste12DOR, sti, Strip, tef, Tehao, topi, Topors, tous, tra, tra2, Trf, tsr, twe, Ubi-p63E, unc, vas, Zw10

Phenotype: spermatocyte cyst
A male germline cyst containing 2 cyst cells surrounding 16-32 spermatocytes.
Identifier: FBbt:00005258
Parent terms: is a male germline cyst
Child terms with annotated genes: spermatocyte (130); primary spermatocyte cyst (42); secondary spermatocyte cyst (3)
